Transcription factor: EEA1 (early endosome antigen 1)
Species: Homo sapiens
Database: ChEA3 tissue library, muscle
Content: genes co-expressed with the factor in samples of this tissue

Co-expressed genes (300):
TRIP11, RAD50, PHF3, RBMS3, USP53, BDP1, ZNF148, GCC2, STAG1, RASSF8, APC, SCAF11, PURA, CDC42BPA, ARHGAP21, ERCC6L2, ATRX, DNAJC13, ARID4A, ANKRD12, RB1CC1, GOLGB1, SENP6, DEFB122, PRRX1,
OSBPL8, CLOCK, APLF, NIPBL, POLK, TRPM7, BOD1L1, USP34, TBL1XR1, GDAP2, CPLANE1, GPR135, ZFC3H1, RP11-277I20.2, BLTP3B, PIK3CA, ZBTB11, BMP2K, CHD9, AKAP11, ZNF81, CBX5P1, ELK4, NBEAL1, RNF111,
DDX6, CCDC66, PHACTR2, FNIP1, ARFGEF1, RFX7, MAP4K3, ZBTB41, SHOC2, BRD10, AC006355.3, DST, AFTPH, RBM41, VCPIP1, ZNF800, NEMF, ANKRD17, CEP295, TAOK3, RPL39P26, MLH3, HMGN1P8, DMXL1, GOLGA4,
RPS20P20, KRIT1, CCDC186, AC026348.1, LATS1, NCOA3, MTDH, VPS13C, CDK13, NPAT, MORF4L1P7, CEP162, ESCO1, ZFHX4, PDZD8, NFAT5, LARP1B, PTPN11, ANKRD36BP1, RP3-393P12.1, TPR, PPP2R5E, AHI1, QSER1, XRN1,
BLTP1, PWWP2A, RP11-136F16.2, USP45, ST7L, FAM204CP, TOPORS, SOS1, UBE4A, BPTF, ANKRD26, SETX, AKAP9, ZNF484, DUTP7, ZNF616, RP11-525G12.1, MDM2, TAS2R31, ZBED6, UBE2CP1, ARID4B, CACYBPP1, RNF180, PDS5B,
ZNF510, SDCCAG8, LMBRD2, RUFY2, DIAPH2, ODR4, AC007256.5, CEP350, RPS29P22, PIK3C2A, ZC3H11A, KRR1, MTND6P18, ERCC6, ZFR, ITPR2, SETD2, ZNF721, HMGB3P14, AP000769.1, ZNF507, KMT2E, RP11-21M7.2, HMGN1P2, MSH3,
ICE1, DENND4C, STAM2, RP11-210N13.1, WAPL, SBNO1, EPC2, RP11-178C3.6, TLK1, TRPS1, RNF6, TRIP12, SECISBP2L, LYST, RP11-820K3.2, GNPTAB, FER, SLFN5, BRAF, ERCC5, TENT2, MTND2P26, RP5-1100E15.4, ZNF292, MTRNR2L5,
ZNF615, HOOK3, CSNK1G3, NEK1, TBC1D12, ZNF782, RP11-443F16.1, TIMM10B, SKIC3, MKLN1, PPP1R12A, IFT88, ATG2B, INVS, CARD6, EFR3A, CHM, CBX3P3, VTI1A, RSF1, CREBRF, TTC3P1, UTP14C, ATR, PHC3,
CTD-2370N5.3, NF1, TNKS, AC002553.4, SLC30A6, UPF2, ZNF234, SNX2P2, RGS7BP, UBR1, ZNF836, ATM, EVI5, ZNF451, HEATR5A, DDR2, ZNF573, TAS2R30, DPRXP1, UACA, PDS5A, LRP6, PHIP, RAB11FIP2, ARID2,
AHCTF1, MED13, CSPP1, SLK, NBPF19, ERBIN, ASH1L, ABCA9, CENPC, MTND1P36, AL109923.1, RP11-301G23.1, RANBP2, ROCK2, PLEKHA3, TAS2R18P, CEP120, TPP2, ZNF236, TUBE1, DHX29, HNRNPA1P29, CWC22, ZBTB35, RELCH,
ZMYM4, C2CD5, CRYBG3, CWF19L2, SRFBP1, MTATP6P15, ZNF112, RP4-733B9.1, ZNF644, DENND4A, TRAPPC11, CAMSAP2, BRWD1, SNX13, RBAK, TTC14, MGA, REV3L, HCFC2, ZNF594, RAB3GAP1, RAB3GAP2, ZNF577, TAS2R50, JMY,
AC138517.6, ZNF407, FAM169BP, RPL5P13, TBK1, AC083875.2, MAP3K2, SAMD12, PSMD10P1, PGGT1B, ZNF221, HELZ, CCDC6, LCA5, DYNC2H1, ATF7IP, RP11-467J12.2, CDC40, ZNF587B, PIAS1, RAPGEF6, TCEA1P2, BICC1, RAB30, THOC2
